Organism: Homo sapiens
Source: GenCC gene-disease validity submissions

Genes (1):
- LYST (lysosomal trafficking regulator): supportive (autosomal recessive, Orphanet) PMID:23521865

Disease: attenuated Chédiak-Higashi syndrome
Identifier: MONDO:0018133
